Organism: Canis lupus familiaris
Source: Gene Ontology annotations
Aspect: biological process
Evidence codes: IEA electronic annotation

Genes annotated directly (2):
- CRHR1 (corticotropin releasing hormone receptor 1): involved in, IEA
- POMC (proopiomelanocortin): involved in, IEA

GO term: regulation of corticosterone secretion
Any process that modulates the frequency, rate or extent of corticosterone secretion.
Identifier: GO:2000852
Parent terms: is a regulation of glucocorticoid secretion
Regulates: regulates corticosterone secretion
